Organism: Homo sapiens
Source: ChEA3 tissue library, prostate
Content: genes co-expressed with the factor in samples of this tissue

Co-expressed genes (300):
TASOR, PRRC2C, ANKRD17, JMJD1C, GLIPR1, ROCK2, SAMD8, PHF20L1, ASXL2, CRYBG3, VCPIP1, ERCC6, BRWD3, SPAG9, ZKSCAN8, PHACTR3, CHD1, SH3D19, KTN1, TRIP11, RALGAPB, PIK3CA, PTPN2, CEP192, NAA25,
PPIP5K2, PPP2R3A, PTK2, ARHGAP31, RASSF8, BMP2K, CLASP2, RBM27, FER, TLK2, SAR1A, KIAA0586, SCGB3A2, BNIP3P4, SLMAP, SENP5, ABI3BP, HELZ, RAB22A, SETD2, FOSL1, KIAA1549L, DYRK1A, GOLGA4, MAP3K2,
OXTR, CNOT4, RBAK, DCAF13, ATF7IP, PPP4R3B, SOS1, NIPBL, BPTF, USP34, RIF1, SRGN, ALMS1, USF3, EPB41L3, ZNF616, RAD18, RAPGEF2, ANKRD50, DSTNP1, ZNF280C, ERCC6L2, LNPK, BIRC6, APC,
NIN, ASAP1, NPAT, FOXA2, BTBD7, RBM28, SYT16, CENPC, SAMD12, ZC3H14, MED14, TMEM131, TRIP12, NRIP1, PPP6R3, SRGAP1, ARHGAP21, FBN2, PHC3, LLPH, GPATCH2L, UBR3, MIB1, ZNF37A, SS18,
DOCK5, BRAF, PHACTR2, INSYN2B, USP12, PPHLN1, IL6ST, ZNF441, GIGYF2, RPS6KB1, SLC36A4, ZNF407, FNIP1, FRYL, AC008522.1, TERF1, CEP120, YES1, TET2, MYO5A, TBC1D23, NAPG, MIS18BP1, PAPOLG, ZFHX4,
FUT8, VEZF1, MRE11, FEZ2, TCERG1, PRP4K, SETX, RP11-626I20.1, RICTOR, GBX2, WDFY1, MAP3K7, INO80D, NCOA3, LACC1, BRWD1, KAT6A, SEC24B, H2BC7, FNDC3A, CCDC50, RASA1, RUFY2, ARHGEF12, RNF169,
FRMD3, MGA, SIX1, TXLNG, CCDC66, ECD, MORC3, ZNF451, EFCAB13, TRBVA, TRBJ1-2, NIPA1, PROSER1, RPS6KA3, TRBV10-3, QTRT2, SPICE1, EIF2AK2, BMAL2, DMTF1, ZNF638, CEP135, ZNF480, ZC3H12C, EFR3A,
MED13, ZNF551, DIAPH2, REST, FIGN, RP11-473O4.1, EPC2, ZNF41, ALS2, USP53, ZNF292, RESF1, SPIRE1, MTAP, TRBV10-1, PXK, RLIM, OXNAD1, MDN1, SP1, PAWR, TIGD1, ZFX, NR2C2, ZNF586,
TEX10, GIT2, ZNF449, MUC7, PIK3C2A, CTD-2557P19.4, ZNF621, DDHD1, FGF1, LRRK1, CLINT1, PIKFYVE, SLC4A7, PUS7L, SNX13, DIS3, CAB39, PDP1, IGF2BP2, AOX1, GOLGB1, GPATCH8, SNAPC1, PHF3, CDK6,
WWTR1, CDC27, VTI1B, NAV3, DOCK9, XRCC2, RANBP2, UTP20, USP9X, SPATS2L, ERGIC2, SOCS4, LNPEP, BRCC3, HERC4, RASA2, EEA1, CYLD, LATS1, CLASP1, AFG2A, H2BC18, POLG2, STAM2, CHIC1,
C2CD2, INHBB, SIRPB1, ICE1, INTS6, XRN1, SPRED1, QKI, ZNF81, DPF3, BLTP1, PAPOLA, SMC6, PUM3, AGO2, DNAJC10, B4GALNT2, ZNF33A, FNDC3B, CPLANE1, PLCXD2, USP45, IQCJ, ZNF134, KAT6B,
SMG1, FBXW7, FGF5, IKZF2, HNRNPR, RGPD6, TTC3, TPM4, NFAT5, CDH11, CORO1C, ATAD2B, PALS1, LCLAT1, ZNF398, SMARCAD1, NCKAP1, NHLRC2, RP11-632K20.7, FERMT2, LMO7, TRBV24-1, REL, RNF180, KIF13A

Transcription factor: CLOCK (clock circadian regulator)
